Transcription factor: GL2 (AT1G79840)
Species: Arabidopsis thaliana
Database: AGRIS AtRegNet

Confirmed direct targets, repressed, PMID 12775839 (1):
- PLDGAMMA1 (phospholipase D gamma 1)
